SRP14
Homo sapiens, miEAA, miRTarBase mature

microRNAs (9):
- hsa-miR-26b-5p
- hsa-miR-33b-5p
- hsa-miR-4660
- hsa-miR-4747-5p
- hsa-miR-5196-5p
- hsa-miR-646
- hsa-miR-6828-5p
- hsa-miR-6847-3p
- hsa-miR-6856-3p
